PPP2R5B
Homo sapiens, Harmonizome dataset MSigDB Cancer Gene Co-expression Modules

protein phosphatase 2, regulatory subunit B', beta. The product of this gene belongs to the phosphatase 2A regulatory subunit B family. Protein phosphatase 2A is one of the four major Ser/Thr phosphatases, and it is implicated in the negative control of cell growth and division. It consists of a common heteromeric core enzyme, which is composed of a catalytic subunit and a constant regulatory subunit, that associates with a variety of regulatory subunits. The B regulatory subunit might modulate substrate selectivity and catalytic activity. This gene encodes a beta isoform of the regulatory subunit B56 subfamily. [provided by RefSeq, Jul 2008] (NCBI Entrez Gene Database, 5526)

Link: http://www.broadinstitute.org/gsea/msigdb/cards/MORF_PPP2R5B
Set type: co-expressed gene
Association: gene-gene associations by co-expression of genes across collections of microarray samples
Measurement: gene expression by microarray or RNA-seq

Genes (174):
FLJ16124, IL16, TBX19, MPZL1, SLC4A3, TMEM184B, AMMECR1, ABCB9, IPO9, MSH3, SLC33A1, STARD5, TENM4, NOS2, RPS6KA5, COL19A1, DRC3, PAXIP1, NR1I2, NHEJ1, KRT2, SIM2, DGCR5, RXRG, FAM153B,
ZNF202, POLR2K, TACC2, SLC22A6, MFN1, TIE1, EPHB2, SGPL1, CDC73, COQ7, AQP7, SYT5, CRHR1, COLGALT2, ZBTB22, MSL3, CACNB1, ZP2, CTRL, ABCC8, WBP4, ATP6V0A2, NR2C1, KRT33A, TANC2,
FOSL1, GRIK5, PTPRB, TBC1D22A, MLLT10, TRIM24, BMP10, IVL, MC5R, FRYL, ZBTB14, CYP2E1, PHF10, BARX2, HNF1A, BRCA1, ABCB10, PART1, PSG1, TFDP2, JRKL, SERPINA4, PGM3, PHLDB1, LPGAT1,
SLC16A5, PAX9, HTR1E, RB1CC1, ATF2, NR2F1, CYP11A1, IL13RA1, P2RY10, GLE1, PAX7, SULT2B1, ZNF134, RREB1, SLC46A3, DNAJC16, OR2B6, PDE4D, CDYL, ERC1, ZNF33B, IFT27, GPATCH8, ABO, MAGEA9,
RAD51D, LTBP4, CMKLR2, CEACAM4, ARL3, IL11RA, S100A5, RUNX2, CEP162, NTNG2, EXOC4, POFUT2, ZSCAN26, EDIL3, GPR19, ZBTB40, ARFGEF2, KLRC4, ITIH3, PPP2R5B, PSMF1, SLC18A1, CPEB3, FGF18, F2RL3,
ZNF133, NPFF, LORICRIN, TBXT, ATP8B1, ZNF157, SULT4A1, GPR18, FIG4, TSSK2, HOXD4, FNTB, NRTN, PPP1R12B, CADM4, KRR1, POU6F2, JRK, CNKSR1, GNG4, KRT86, PIK3CB, PLEKHB1, ERCC4, PDE6A,
GJB5, CYP2D6, TMEM11, ADAM20, TMEM26, PVR, NR3C2, IL13, AFF2, IGKV7-3, AOC4P, CELA2B, MDM2, ELAVL2, GABRB2, ACKR1, ADCY3, POU6F1, SUPT3H, CAMK4, C1orf216, GMPR, CCL16, COX6A2
